Gene list: PRPF19
Species: Homo sapiens
Database: Enrichr library huMAP
Set type: proteins that physically interact with the named protein or belong to its complex
Resource: http://proteincomplexes.org/

Genes (10):
- PRPF6 (pre-mRNA processing factor 6)
- PRPF40A (pre-mRNA processing factor 40A)
- CDC73 (cell division cycle 73)
- PRPF8 (pre-mRNA processing factor 8)
- USP39 (ubiquitin specific peptidase 39)
- SF3A3 (splicing factor 3a subunit 3)
- DDX23 (DEAD-box helicase 23)
- U2SURP (U2 snRNP associated SURP domain containing)
- DDX17 (DEAD-box helicase 17)
- SART1 (spliceosome associated factor 1, recruiter of U4/U6.U5 tri-snRNP)
